# alopecia universalis

Organism: Homo sapiens
Source: Harmonizome dataset DISEASES Text-mining Gene-Disease Association Evidence Scores
Set type: disease
Association: gene-disease associations from automated text-mining of biomedical literature
Measurement: association by text-mining

Genes (43):
HR HLA-DMB AIRE WDR11 FAIM2 KDM5A BTNL2 FOXN1 EGLN2 TRPS1 HLA-A PTPN22 NCOR1 HLA-C IFNG ZKSCAN7 VDR PTPN12 PTPRD NOTCH4 CLEC2A PNLIP CD4 FOXP3 B3GAT1
TLR1 PTPN11 HLA-DRB1 HLA-DQB1 IL1RN KLF10 IL2RA F10 HLA-DRB5 MECOM IL1A AGO2 DKK1 TNF ICAM1 TNFRSF1B PMS2 POMC
